U251MG CENTRAL NERVOUS SYSTEM
Homo sapiens, Enrichr library Cancer Cell Line Encyclopedia

Set type: genes highly expressed in a cancer cell line relative to other lines
Resource: https://portals.broadinstitute.org/ccle/home

Genes (113):
MARCHF1 ABCA13 ABI3BP ACSBG1 ADAMTS16 AIF1L AMPD1 ARHGEF4 ARSF ATP1B2 C1QTNF1 C5orf46 CALCRL CAPS CCDC102B CCDC160 CDH4 CDON CFAP107 CFAP95 CHIC2 CHST1 CLOCK CNEP1R1 CNR1
COL11A1 COL14A1 COL21A1 CPA6 CTNND2 CYP2C8 CYP46A1 DRC9 ELMOD1 ENPP6 EPHA3 EXOC1 FABP7 FAM13C FBXO32 FGF12 FTO GALNT17 GAP43 GBP5 GFAP GLDN GPM6A GPM6B HNMT
HRCT1 HS3ST3A1 HS3ST3B1 HSPA5 IRX1 LOC100192378 LOC100505894 LOC100505963 LOC158376 LOC283547 LOC541472 LRP1B LYPD1 MAN1A2 MAP3K4 MIR9-2HG MIR99AHG NDP NIM1K NKAIN3 NPAS3 NPY1R NR2E1 NRP2 OTOGL
PCDH20 PCDHB7 PCDHB9 PDE1C PDGFRA PEX12 PIPOX PLEKHB1 PLEKHG1 POPDC1 POU3F2 PRSS35 PTPRB PTPRZ1 RARB RGMA RHOJ RPE65 RPRM RTL3 S100B SALL3 SCN4B SCRG1 SLC27A6
SLC38A3 SOX9-AS1 SPAG17 SPARCL1 TKTL1 TMPRSS5 TRIM45 UNC5C VIT VPS13D WARS2 XKR4 ZNF436
